Organism: Mus musculus
Source: Gene Ontology annotations
Aspect: molecular function
Evidence codes: IDA direct assay; IEA electronic annotation; ISO sequence orthology

Genes annotated directly (1):
- Slc6a8 (solute carrier family 6 (neurotransmitter transporter, creatine), member 8): enables, IDA PMID:12439290; IEA; ISO

GO term: creatine:sodium symporter activity
Enables the transfer of a solute or solutes from one side of a membrane to the other according to the reaction: creatine(out) + Na+(out) = creatine(in) + Na+(in).
Identifier: GO:0005309
Parent terms: is a creatine transmembrane transporter activity; is a monocarboxylate:sodium symporter activity
